tail precursor cell(WBbt:0008409)
Caenorhabditis elegans, WormEnrichr library Anatomic Associations WormBase 2018

Set type: genes associated with an anatomical structure

Genes (20):
- alr-1 (Homeobox ARX homolog alr-1)
- cdh-3 (Cadherin-3)
- ceh-16 (Homeobox protein engrailed-like ceh-16)
- ceh-20 (Homeobox protein ceh-20)
- cye-1 (G1/S-specific cyclin-E)
- dpy-22 (Mediator of RNA polymerase II transcription subunit 12)
- egl-18 (Putative transcription factor egl-18)
- egl-43 (Zinc finger protein egl-43)
- let-19 (Mediator of RNA polymerase II transcription subunit 13)
- let-526 (ARID domain-containing protein)
- lin-17 (Frizzled-4)
- nhr-168 (Nuclear Hormone Receptor family)
- nhr-25 (Nuclear hormone receptor family member nhr-25)
- pak-1 (Serine/threonine-protein kinase pak-1)
- pax-3 (Paired box protein 3 homolog)
- pbrm-1 (Bromo domain-containing protein;HMG box domain-containing protein)
- peb-1 (FLYWCH-type zinc finger-containing protein peb-1)
- psa-3 (Transcriptional coregulator psa-3)
- tcl-2 (T-cell defective protein 2)
- tlp-1 (Zinc finger protein tlp-1)
